Organism: Homo sapiens
Source: Enrichr library CCLE Proteomics 2020
Set type: proteins with high abundance in a cell line or tissue by mass spectrometry
Resource: https://portals.broadinstitute.org/ccle

Genes (308):
RUFY1, TACC1, HLA-A, MALT1, NUDCD3, NOVA2, UQCC6, TXLNG, MACROH2A2, TRAPPC12, CASTOR1, SCNN1B, ADGRL2, VWDE, CTAG1A, SIAE, ACCS, NAGA, A2M, HS1BP3, SECTM1, GPRIN1, DCUN1D4, FOXJ2, FKBP5,
SEPTIN2, LSM1, TOR1AIP2, KLHL15, FYCO1, BEND5, CTSG, EMG1, SEPTIN9, RAB3IL1, GJC1, CLSTN3, ADK, FKBP1B, VTA1, PADI2, F7, PSMG4, TCEAL4, CFAP410, PAFAH1B1, AIMP2, TARS1, COQ10A, NELL1,
SULT1B1, TTC31, GLOD4, HELB, TBC1D5, FBXW4, SOX1, NQO1, ACE2, VPS11, WNK1, TRIP13, ATG12, RECQL, VWA3B, SLC22A3, PRPSAP2, DNM1L, TRAK1, NMI, MEF2C, TGFBR2, PLCE1, B4GALNT1, ELOVL4,
ZBED8, FLYWCH2, ARIH2, DBP, SLITRK5, PITRM1, STAM2, DCAF6, KIF3B, TRIM47, CFTR, HSD3B7, CWF19L1, KLHL18, NFKBIL1, LDHB, SEC14L2, OBSCN, MZT2A, MLLT11, CTDP1, PDE6C, USP5, WDR70, ENAH,
NEK1, DENND1B, TMA16, XPO5, TRAPPC13, NLGN2, SEPTIN6, PSAPL1, ERC1, PCBP2, PFAS, SLC29A1, ECD, TRAPPC2L, PEX5, APEH, CDCA3, PLD2, RPS6KB1, HJURP, HIF1AN, DYNC1I2, PDGFRA, FBXL17, GAPDH,
WASHC2A, SH3RF3, CCNYL1, GGA2, ZC4H2, FANCA, ARHGAP4, AZI2, PIR, SMPD2, PHB1, MUTYH, MRC2, UROS, CRK, PCDHB13, ERAP1, FSD1, MAP2, GKAP1, RUSC1, IFT122, COA5, ARL4A, MYPN,
PTMS, C2CD4C, MCOLN1, ITSN2, TMPRSS11E, ACACB, GAS2L1, TIGAR, TPI1, RYR1, BRF2, FGD5, MAGEA1, WASF1, USP46, RBM41, ZNF281, CHST2, WWTR1, OPTN, PHF23, TNS3, CAMKV, TRERF1, CISD3,
ZNF888, MRNIP, TP53I3, OCRL, CCDC91, SRR, CIAO2B, FAM133B, TRAPPC5, ARHGAP17, WASH2P, CDO1, SIRT1, ALDH3A2, ZNF692, PHB2, SST, SIRAL1, TYW3, EIF1AY, TSHZ2, SDSL, NSUN2, SHC1, PIP,
SCD, LRRN1, PUM2, PCDH10, TP53INP2, RIMKLB, YBX3, ADGRV1, ETS1, CDX1, CCDC66, IFI35, MAGEB4, MLH1, DDX41, MMS19, PLCXD1, ANXA11, COX6A1, UBLCP1, TNFSF9, SLC4A8, MAP3K20, DVL2, ZSWIM8,
KCNV2, IER5, TSPYL5, CUTA, ARMCX5, OGA, APOOL, FBLIM1, HOMER2, ESM1, STRN, PMS2, KIF4B, KIAA1191, EIF4ENIF1, IL27RA, FBXO2, PRSS1, STAT3, SPANXA1, LRRC20, SGTB, PRPSAP1, DDHD2, ZFYVE16,
SPIRE2, CFAP418, C5orf22, DDX12P, STRAP, DDX11, ARNT, APOBEC3G, HMCES, ACACA, APOBEC3D, BAG4, MEIOC, LRRK2, ZFYVE28, MITD1, ZSCAN9, SLC12A7, HSPA4, FECH, CHEK2, PDGFC, INA, HEXIM1, CCSAP,
TSLIG3C, GAPDHS, PALM3, NCBP3, CHST7, SLF1, HMOX1, MAMDC2, PFN1, RNF146, VHL, PEMT, ARV1, CHN1, IRF2BPL, FRYL, HERC4, ZMIZ2, CRY1, CD40, MTO1, IGBP1, CLUH, USP14, ZNF227,
EEF1E1, NT5DC1, CNTNAP1, MAPK7, RPAIN, CREB3L1, MAGEA8, SHISA4

Gene set: NCIH1703 LUNG TenPx19
